Stenella attenuata: curated Gene Ontology annotations
Source: UniProt-GOA
Evidence codes: ISS sequence or structural similarity

mitochondrial inner membrane (cellular component, GO:0005743)
- MT-CYB (Cytochrome b): located in, ISS

sarcoplasm (cellular component, GO:0016528)
- MB2 (Myoglobin-2): located in, ISS
- MB1 (Myoglobin-1): located in, ISS

removal of superoxide radicals (biological process, GO:0019430)
- MB2: involved in, ISS
- MB1: involved in, ISS

response to insulin (biological process, GO:0032868)
- G8DLG5 (Leptin): involved in, ISS

nitrite reductase activity (molecular function, GO:0098809)
- MB2: enables, ISS
- MB1: enables, ISS

oxygen carrier activity (molecular function, GO:0005344)
- MB2: enables, ISS
- MB1: enables, ISS

peroxidase activity (molecular function, GO:0004601)
- MB2: enables, ISS
- MB1: enables, ISS
